Glycerol Metabolism III (sn-Glycero-3-Phosphoethanolamine)
Homo sapiens, PathWhiz, Enrichment Map gene sets

Identifier: PW122619

Genes (6):
- FBP1 (fructose-bisphosphatase 1)
- tpiA
- PRKG1 (protein kinase cGMP-dependent 1)
- eno
- pgi
- ppsA
